keto-deoxynonulosonic acid (KDN) cytidylyltransferase activity
Rattus norvegicus, Gene Ontology annotations

Catalysis of the reaction: CTP + KDN = diphosphate + CMP-KDN.

Identifier: GO:0090633
Synonyms: CMP-KDN synthetase activity; cytidine 5'-monophospho-2-Keto-3-deoxy-D-glycero-D-galacto-nononic acid synthetase activity
Parent terms: is a cytidylyltransferase activity
Aspect: molecular function
Evidence codes: ISS sequence or structural similarity

Genes annotated directly (1):
- Cmas (cytidine monophosphate N-acetylneuraminic acid synthetase): enables, ISS
